Organism: Homo sapiens
Source: ScType database
Tissue: Immune_plus

Expressed markers (20):
C1QC CD14 CD247 CD33 CD3D CD3E CD3G CD68 CEACAM8 CST3 Elane1 FCGR3B FUT4 HLA-DR IL1B IL3RA ITGAM ITGAX S100A8 S100A9

Markers expected to be absent (1):
- NCAM1 (neural cell adhesion molecule 1)

Cell type: Intermediate monocytes, Immune_plus
